Organism: Caenorhabditis elegans
Source: WormEnrichr library GO Biological Process AutoRIF Predicted zscore
Set type: genes predicted for the term from their co-expression with genes already linked to it

Genes (200):
aat-5, abts-3, acy-1, aex-3, arcp-1, arrd-6, atln-2, B0198.3, bam-2, bug-1, C03H5.6, C26D10.6, C29H12.6, cab-1, cah-2, cal-4, camt-1, ccb-1, cdka-1, cest-19, cfi-1, cha-1, che-12, ckk-1, ckr-2,
clh-2, clip-1, cmk-1, cpna-5, ctbp-1, daf-5, dep-1, dgk-1, dgk-3, dgk-5, DH11.5, dmsr-1, dmsr-8, dop-1, dop-2, dop-5, dyn-1, egl-10, egl-19, egl-2, egl-8, exc-7, exp-2, F10E7.9, F20D6.8,
F21D12.3, F28E10.1, F32B5.7, F54E4.3, F54G2.1, flp-9, fmil-1, frm-3, frm-8, gar-2, gbb-1, gbb-2, gfrl-1, glb-24, glb-25, glc-3, gpa-7, gpcp-1, H01G02.3, H10E21.5, H11E01.3, hda-4, hif-1, ida-1, ilcr-1,
inx-1, jip-1, jnk-1, jph-1, K05F1.6, K09F5.6, kcnl-1, kcnl-2, kin-1, klp-4, kvs-3, lad-2, lev-10, lgc-39, lge-1, lim-9, lin-14, lin-59, M03C11.1, madd-2, madd-4, marc-5, mfsd-6, mpz-1, nca-2,
ncx-4, nep-11, nep-21, nep-26, nhr-1, nhr-40, nlg-1, nlp-13, nlp-14, nlp-8, nlr-1, npr-2, nrsn-1, nrx-1, nssp-70, olrn-1, pde-1, pde-3, pde-4, pdf-1, pdfr-1, pef-1, pghm-1, pitp-1, plc-1,
plx-2, prhg-1, ptl-1, ptp-1, ptp-3, qui-1, rab-3, rbf-1, rgs-6, rhgf-1, rig-3, rpy-1, sad-1, sbt-1, seb-3, sem-4, shk-1, shl-1, sipa-1, slo-1, slo-2, sma-9, snt-3, snt-4, sol-1,
srsy-2, ssr-2, sue-1, syd-1, syg-1, T12A7.2, T13H5.1, T28D6.4, T28D6.5, tag-180, tax-6, tmc-1, tom-1, tpa-1, trk-1, twk-17, twk-2, tyra-3, unc-1, unc-10, unc-103, unc-104, unc-13, unc-14, unc-18,
unc-2, unc-36, unc-41, unc-43, unc-44, unc-53, unc-58, unc-64, unc-7, unc-73, unc-77, unc-79, unc-80, unc-9, VM106R.1, W03G11.4, W05H12.1, Y54G2A.26, Y64G10A.7, Y73F8A.5, Y9C2UA.1, ZC581.9, zfh-2, ZK265.7, ZK287.1

Set: regulation of transforming growth factor beta receptor signaling pathway (GO:0017015)
